nitric oxide mediated signal transduction
Homo sapiens, Harmonizome dataset GO Biological Process Annotations 2023

Any intracellular signal transduction in which the signal is passed on within the cell via nitric oxide (NO). Includes synthesis of nitric oxide, receptors/sensors for nitric oxide (such as soluble guanylyl cyclase/sGC) and downstream effectors that further transmit the signal within the cell. Nitric oxide transmits its downstream effects through either cyclic GMP (cGMP)-dependent or independent mechanisms. (Gene Ontology, GO_0007263)

Link: http://amigo.geneontology.org/amigo/term/GO_0007263
Set type: biological process
Association: gene-biological process associations from curated gene annotations
Measurement: association by literature curation

Genes (19):
- AGT (angiotensinogen)
- AGTR2 (angiotensin II receptor type 2)
- APOE (apolipoprotein E)
- CD36 (CD36 molecule (CD36 blood group))
- DDAH1 (dimethylarginine dimethylaminohydrolase 1)
- DDAH2 (DDAH family member 2, ADMA-independent)
- FPR1 (formyl peptide receptor 1)
- GUCY1A1 (guanylate cyclase 1 soluble subunit alpha 1)
- GUCY1B1 (guanylate cyclase 1 soluble subunit beta 1)
- INS (insulin)
- KCNC2 (potassium voltage-gated channel subfamily C member 2)
- KLRG1 (killer cell lectin like receptor G1)
- NDNF (neuron derived neurotrophic factor)
- NEUROD1 (neuronal differentiation 1)
- NOS1 (nitric oxide synthase 1)
- NOS2 (nitric oxide synthase 2)
- NOS3 (nitric oxide synthase 3)
- PDX1 (pancreatic and duodenal homeobox 1)
- RILPL1 (Rab interacting lysosomal protein like 1)
